Disease: Hypogonadism, Isolated Hypogonadotropic
Species: Homo sapiens
Database: DisGeNET, all sources
UMLS: C3489396
Class: Disease or Syndrome

Score 0.3 or more (15):
GNRHR, TACR3, GNRH1, TAC3, NR0B1, CGB3, CYP17A1, CYP19A1, FSHB, LEP, LEPR, LHB, POLD1, PRL, SLC29A3

Score 0.1 to 0.3 (1):
FGFR1

Score below 0.1, mostly text-mined (26):
- KISS1R (KISS1 receptor)
- SOX2 (SRY-box transcription factor 2)
- ADRA1A (adrenoceptor alpha 1A)
- ADRA2B (adrenoceptor alpha 2B)
- BRS3 (bombesin receptor subtype 3)
- EDNRA (endothelin receptor type A)
- GPR42 (G protein-coupled receptor 42)
- BRD2 (bromodomain containing 2)
- SSTR4 (somatostatin receptor 4)
- LPAR2 (lysophosphatidic acid receptor 2)
- CXCR6 (C-X-C motif chemokine receptor 6)
- ACKR3 (atypical chemokine receptor 3)
- AMH (anti-Mullerian hormone)
- EXT1 (exostosin glycosyltransferase 1)
- FGF8 (fibroblast growth factor 8)
- ANOS1 (anosmin 1)
- KISS1 (KiSS-1 metastasis suppressor)
- NDN (necdin, MAGE family member)
- PNN (pinin, desmosome associated protein)
- PPOX (protoporphyrinogen oxidase)
- PROP1 (PROP paired-like homeobox 1)
- SRPX (sushi repeat containing protein X-linked)
- POLR3B (RNA polymerase III subunit B)
- PROK2 (prokineticin 2)
- SPRY4 (sprouty RTK signaling antagonist 4)
- PROKR2 (prokineticin receptor 2)
